Relations of Homo sapiens GJA1 in MSigDB transcription factor motif sets, through Pathway Commons

GJA1 has its expression controlled by EGR2; EN1; ESR1; FOXF2; GATA3; GTF2A1; GTF2A2; ITGAL; JUN [PMID 10421804, 12064606, 15618352]; LEF1; MAX; MEIS1; MYB; MYC; MYCN; MYOD1; MYOG; NF1; NKX2-1; REPIN1; TCF3; ZEB1.